Organism: Homo sapiens
Source: ChEA3 tissue library, hematopoietic
Content: genes co-expressed with the factor in samples of this tissue

Co-expressed genes (300):
RP11-332G1.1, RNF212B, ZNF514, HMGB1P35, HNRNPA1P25, AC017083.2, RPL23AP1, MINDY2, ZFP82, FMO4, RP11-2C24.5, GNMT, CASK, ATP6V1C1, FAR2P1, SETP11, RP11-632K20.2, GSTA7P, RP11-453E17.4, GUSBP9, RP11-204M4.2, CPO, PHF3, RHNO1, AC009963.6,
RP11-262H14.11, UBE2Q2P4Y, UBE2Q2P5Y, KLKB1, MGST3, BANF2, RP11-643G16.4, NKRF, KIF28P, YIPF4, ATP10D, TAF11, CHST12, FAM9C, EZH1, RP11-185J20.2, TYRL, SNX18P3, RP11-432M8.21, OR5D13, FAM8A3P, ABHD13, ACP7, TMEM114, UTP20,
SLC38A6, H3P12, HOMEZ, ARMH3, GNPAT, CCDC171, NXPE3, SIGLEC16, CLEC19A, EID2B, DNAJC7, RPL26P9, SNRPGP14, AC073264.6, FAM221A, ADAMTSL3, PIGO, SLC35E3, SPZ1, MS4A5, FAR1P1, RPL31P11, C8orf34, CDC27P1, EFCAB3,
RP11-113D6.3, RP1-300I2.2, SCAI, CDKL5, TFPI, PIAS1, MYCBPAP, TMPRSS4, CCDC169, IFT22, GVQW1, NLRP11, RP11-506B6.7, GRAMD4P3, ZNF843, C20orf96, SPIRE2, PARP4, OTC, RP5-1000K24.2, CTD-2319I12.10, C1QTNF5, FBXO48, IRAK1BP1, FAM13B,
VCF2, PARP4P3, NEDD4, KCNH6, MED18, OR8B7P, MYO18A, RAB24, AC010886.2, CUL5, PKD1L2, ADGRG2, CFAP54, MTND6P19, CDKAL1, CYP2B7P, CFAP107, MISO1, MGAT4C, WDPCP, RMC1, ANKFY1, CNDP1, RBM22P2, LMBR1L,
RP11-310N16.1, EPPIN, CACNA1A, SSTR2, ATP10B, ZNF383, FAAP20, SCD5, FAM228B, MORC4, SYTL2, ZC3H11D, NAV3, SLC43A2, IFIT3, ZNF554, C15orf40, CHRDL2, HAMP, ZNF429, OR11A1, RP11-307A17.2, CCDC90B, SGTB, TMEM266,
INTU, GHR, TLCD2, HDAC3, INSYN1, SLC22A25, OPRD1, ZNF567, HUNK, ETFBKMT, ADAMTS4, FADS6, BDH1, CTB-159G17.3, RP11-286N22.8, HAP1, KLHL33, RP11-452K12.6, TRIM73, HYAL4, SCAMP4, CYP3A5, RP11-75L1.2, STOML1, KCNG1,
RGR, INSL6, ZNF483, VIPR1, MYO10, RP11-169L17.3, ZFP14, RPL7AP25, NME7, SOX18, RP11-360O19.5, PCDHB1, MIPOL1, CSPG4P12, SAG, ZNF382, ANKS4B, IGHVII-30-43, TMEM192, APOL2, GSDMA, SPATS2L, HINFP, RP11-153I24.5, FAM151B,
FGF5, PKNOX1, LINC03042, AC156455.2, SLC38A8, ZNF525, PCDHA9, SIGLEC8, SPMIP2, GADL1, KIR3DX1, ZNF793, PARG, C4orf36, RP11-536C10.3, PDLIM3, ADGRF1, COL28A1, CACNG8, TMEM45A, PDE4C, TCF23, ARHGAP28, TMEM106B, FRMPD3,
ATP6V0D2, RP11-177B4.1, RDH16, VGLL3, CDH7, LRMDA, AKAP9, AKR7L, RILPL1, STK31, AC025335.1, TOGARAM2, RTBDN, NR1I3, SDCCAG8, DMKN, BMPR1A, ITIH5, OPHN1, RRN3P1, PCDHB9, NTN5, ZNF556, CHST6, PYGM,
ZDHHC24, SULT1C4, SH2D3A, RP11-480I12.9, PROM1, RP11-722G7.1, MYO15A, ADAMTS16, PTPN3, NOS1, TRIM41, UGT8, SLC22A11, CCDC125, HRH1, ZNF19, RP4-701O16.5, CASP14, TACC2, ZNF471, ZNF519, ZFR2, AC129778.2, FLRT2, CYP1A2,
ABCC9, P2RX3, HSD17B2, DNPEP, KCNB1, EXD1, RP11-52B19.10, NKAP, FGF13, ERVW-1, ZNF70, RP11-1348G14.1, ZC3H12D, ZNF713, SUMO3, SYCP1, DAPK2, AC074019.2, FAM9B, CA5A, ZNF200, GPR157, CENPP, FRK, KCNJ5

Transcription factor: CARF (calcium responsive transcription factor)
